GO term: protein stabilization
Species: Sus scrofa
Database: Gene Ontology annotations
Description: Any process involved in maintaining the structure and integrity of a protein and preventing it from degradation or aggregation.
Identifier: GO:0050821
Synonyms: positive regulation of protein stability; protein stabilisation
Parent terms: is a regulation of protein stability
Aspect: biological process
Evidence codes: IBA biological aspect of ancestor; IEA electronic annotation; ISS sequence or structural similarity

Genes annotated directly (5):
- AHSP (alpha hemoglobin stabilizing protein): involved in, IEA; IBA
- BAG6 (BAG cochaperone 6): involved in, IEA; ISS
- CALR (calreticulin): involved in, ISS; IEA
- CLU (clusterin): involved in, IEA; ISS
- SOX4 (SRY-box transcription factor 4): involved in, ISS; IEA

Genes annotated directly: involved in, IEA (111):
- TAF9B (TATA-box binding protein associated factor 9b)
- CFP (complement factor properdin)
- PLPP3 (phospholipid phosphatase 3)
- PEX6 (peroxisomal biogenesis factor 6)
- USP33 (ubiquitin specific peptidase 33)
- MCM8 (minichromosome maintenance 8 homologous recombination repair factor)
- CBL (Cbl proto-oncogene)
- PDCL3 (phosducin like 3)
- RASSF2 (Ras association domain family member 2)
- RPL23 (ribosomal protein L23)
- TSC1 (TSC complex subunit 1)
- PPIB (peptidylprolyl isomerase B)
- COA8 (cytochrome c oxidase assembly factor 8)
- SEC16A (SEC16 homolog A, endoplasmic reticulum export factor)
- PIM1 (Pim-1 proto-oncogene, serine/threonine kinase)
- NLK (nemo like kinase)
- HIP1R (huntingtin interacting protein 1 related)
- PRKRA (protein activator of interferon induced protein kinase EIF2AK2)
- CHEK2 (checkpoint kinase 2)
- CCT8 (chaperonin containing TCP1 subunit 8)
- MSX1 (msh homeobox 1)
- USP2 (ubiquitin specific peptidase 2)
- USP7 (ubiquitin specific peptidase 7)
- CDK7 (cyclin dependent kinase 7)
- PINK1 (PTEN induced kinase 1)
- USP9X (ubiquitin specific peptidase 9 X-linked)
- EGLN3 (egl-9 family hypoxia inducible factor 3)
- USP19 (ubiquitin specific peptidase 19)
- STXBP4 (syntaxin binding protein 4)
- GPIHBP1 (glycosylphosphatidylinositol anchored high density lipoprotein binding protein 1)
- CBX4 (chromobox 4)
- CTNND1 (catenin delta 1)
- FLOT2 (flotillin 2)
- HSPD1 (heat shock protein family D (Hsp60) member 1)
- SMAD7 (SMAD family member 7)
- NOP53 (NOP53 ribosome biogenesis factor)
- GET1 (guided entry of tail-anchored proteins factor 1)
- RAB21 (RAB21, member RAS oncogene family)
- TAF9 (TATA-box binding protein associated factor 9)
- DSP (desmoplakin)
- HSPB1 (heat shock protein family B (small) member 1)
- CCT7 (chaperonin containing TCP1 subunit 7)
- ATP1B1 (ATPase Na+/K+ transporting subunit beta 1)
- GLMP (glycosylated lysosomal membrane protein)
- CAMLG (calcium modulating ligand)
- PAK4 (p21 (RAC1) activated kinase 4)
- HAPSTR2 (HUWE1 associated protein modifying stress responses 2)
- SAXO1 (stabilizer of axonemal microtubules 1)
- ZSWIM7 (zinc finger SWIM-type containing 7)
- TCP1 (t-complex 1)
- CCT3 (chaperonin containing TCP1 subunit 3)
- CREB1 (cAMP responsive element binding protein 1)
- BAG3 (BAG cochaperone 3)
- USP27X (ubiquitin specific peptidase 27 X-linked)
- MTMR9 (myotubularin related protein 9)
- TESC (tescalcin)
- PIN1 (peptidylprolyl cis/trans isomerase, NIMA-interacting 1)
- PDCD10 (programmed cell death 10)
- STK4 (serine/threonine kinase 4)
- PPP1R10 (protein phosphatase 1 regulatory subunit 10)
- TMC6 (transmembrane channel like 6)
- DSG1 (desmoglein 1)
- GNAQ (G protein subunit alpha q)
- GTPBP4 (GTP binding protein 4)
- SPPL2C (signal peptide peptidase like 2C)
- PIM2 (Pim-2 proto-oncogene, serine/threonine kinase)
- PHB1 (prohibitin 1)
- A1CF (APOBEC1 complementation factor)
- WNT10B (Wnt family member 10B)
- EPHA4 (EPH receptor A4)
- PTGES3 (prostaglandin E synthase 3)
- CCNH (cyclin H)
- P3H1 (prolyl 3-hydroxylase 1)
- WFS1 (wolframin ER transmembrane glycoprotein)
- CCT4 (chaperonin containing TCP1 subunit 4)
- COG3 (component of oligomeric golgi complex 3)
- HYPK (huntingtin interacting protein K)
- EP300 (E1A binding protein p300)
- AFM (afamin)
- SOX17 (SRY-box transcription factor 17)
- FYRD1 (FYRN and FYRC domains INO80 complex interactor 1)
- HIP1 (huntingtin interacting protein 1)
- TNIP2 (TNFAIP3 interacting protein 2)
- CRTAP (cartilage associated protein)
- TMC8 (transmembrane channel like 8)
- USP36 (ubiquitin specific peptidase 36)
- ATP1B2 (ATPase Na+/K+ transporting subunit beta 2)
- MFSD1 (major facilitator superfamily domain containing 1)
- LAMP2 (lysosomal associated membrane protein 2)
- LAMP1 (lysosomal associated membrane protein 1)
- ATM (ATM serine/threonine kinase)
- MARCHF7 (membrane associated ring-CH-type finger 7)
- TYROBP (transmembrane immune signaling adaptor TYROBP)
- HCFC1 (host cell factor C1)
- NAA30 (N-alpha-acetyltransferase 30, NatC catalytic subunit)
- RABL3 (RAB, member of RAS oncogene family like 3)
- STUB1 (STIP1 homology and U-box containing protein 1)
- TSPAN1 (tetraspanin 1)
- UFL1 (UFM1 specific ligase 1)
- DVL1 (dishevelled segment polarity protein 1)
- USP13 (ubiquitin specific peptidase 13)
- RTN4 (reticulon 4)
- STX12 (syntaxin 12)
- PEX19 (peroxisomal biogenesis factor 19)
- TELO2 (telomere maintenance 2)
- CRYAA (crystallin alpha A)
- CEP63 (centrosomal protein 63)
- SYVN1 (synoviolin 1)
- TMEM88 (transmembrane protein 88)
- DVL3 (dishevelled segment polarity protein 3)
- PIK3R1 (phosphoinositide-3-kinase regulatory subunit 1)

Genes annotated directly: involved in, IBA; IEA (6):
CSN3, CDC37, TRIM44, MUL1, BAG2, TRIM39

Genes annotated directly: involved in, IBA (7):
BAG1, OTUD3, BAG4, GPS1, HSP90AB1, CDC37L1, HSP90AA1

Genes annotated directly: involved in, ISS (4):
- AAK1 (AP2 associated kinase 1)
- APOA1 (apolipoprotein A1)
- GAPDH (glyceraldehyde-3-phosphate dehydrogenase)
- MT3 (metallothionein 3)
